TRAMP complex (GO:0031499)
Homo sapiens, miEAA, GO Annotations indirect mature

microRNAs (218):
hsa-miR-101-3p, hsa-miR-106a-5p, hsa-miR-106b-3p, hsa-miR-106b-5p, hsa-miR-10a-5p, hsa-miR-1228-3p, hsa-miR-1228-5p, hsa-miR-1234-3p, hsa-miR-125a-3p, hsa-miR-1262, hsa-miR-1266-5p, hsa-miR-1273h-5p, hsa-miR-1277-5p, hsa-miR-1278, hsa-miR-1288-5p, hsa-miR-129-5p, hsa-miR-1305, hsa-miR-137-3p, hsa-miR-142-3p, hsa-miR-149-3p, hsa-miR-155-5p, hsa-miR-16-2-3p, hsa-miR-17-5p, hsa-miR-181a-5p, hsa-miR-181b-5p,
hsa-miR-181c-5p, hsa-miR-181d-5p, hsa-miR-186-5p, hsa-miR-190a-3p, hsa-miR-1910-3p, hsa-miR-192-5p, hsa-miR-195-3p, hsa-miR-196b-3p, hsa-miR-202-5p, hsa-miR-20a-5p, hsa-miR-20b-5p, hsa-miR-212-5p, hsa-miR-215-5p, hsa-miR-218-5p, hsa-miR-2276-5p, hsa-miR-2392, hsa-miR-25-3p, hsa-miR-2682-5p, hsa-miR-26b-5p, hsa-miR-299-3p, hsa-miR-299-5p, hsa-miR-302a-3p, hsa-miR-302b-3p, hsa-miR-302c-3p, hsa-miR-302d-3p,
hsa-miR-302e, hsa-miR-302f, hsa-miR-30a-5p, hsa-miR-30b-3p, hsa-miR-30b-5p, hsa-miR-30c-1-3p, hsa-miR-30c-2-3p, hsa-miR-30c-5p, hsa-miR-30d-5p, hsa-miR-30e-5p, hsa-miR-3122, hsa-miR-3134, hsa-miR-3163, hsa-miR-3189-3p, hsa-miR-32-5p, hsa-miR-3200-5p, hsa-miR-3201, hsa-miR-328-5p, hsa-miR-337-3p, hsa-miR-34b-5p, hsa-miR-3613-3p, hsa-miR-3622a-3p, hsa-miR-3622b-3p, hsa-miR-363-3p, hsa-miR-365a-3p,
hsa-miR-3663-5p, hsa-miR-3667-3p, hsa-miR-367-3p, hsa-miR-3685, hsa-miR-3689a-3p, hsa-miR-3689b-3p, hsa-miR-3689c, hsa-miR-372-3p, hsa-miR-373-3p, hsa-miR-378a-5p, hsa-miR-380-3p, hsa-miR-383-3p, hsa-miR-384, hsa-miR-3907, hsa-miR-3913-5p, hsa-miR-3916, hsa-miR-3924, hsa-miR-3934-5p, hsa-miR-410-3p, hsa-miR-411-5p, hsa-miR-423-3p, hsa-miR-4317, hsa-miR-4318, hsa-miR-4423-3p, hsa-miR-4424,
hsa-miR-4438, hsa-miR-4476, hsa-miR-4486, hsa-miR-449c-5p, hsa-miR-4505, hsa-miR-450a-1-3p, hsa-miR-4518, hsa-miR-4639-5p, hsa-miR-4641, hsa-miR-4668-5p, hsa-miR-4682, hsa-miR-4691-5p, hsa-miR-4701-3p, hsa-miR-4701-5p, hsa-miR-4719, hsa-miR-4728-5p, hsa-miR-4731-5p, hsa-miR-4735-5p, hsa-miR-4755-5p, hsa-miR-4757-5p, hsa-miR-4775, hsa-miR-4791, hsa-miR-4794, hsa-miR-485-5p, hsa-miR-5006-3p,
hsa-miR-5011-5p, hsa-miR-5089-5p, hsa-miR-510-5p, hsa-miR-512-3p, hsa-miR-5193, hsa-miR-519d-3p, hsa-miR-519d-5p, hsa-miR-520a-3p, hsa-miR-520b-3p, hsa-miR-520c-3p, hsa-miR-520d-3p, hsa-miR-520e-3p, hsa-miR-520g-3p, hsa-miR-520h, hsa-miR-526b-3p, hsa-miR-548ae-3p, hsa-miR-548ah-3p, hsa-miR-548aj-3p, hsa-miR-548am-3p, hsa-miR-548aq-3p, hsa-miR-548j-3p, hsa-miR-548x-3p, hsa-miR-5589-5p, hsa-miR-570-3p, hsa-miR-578,
hsa-miR-5787, hsa-miR-582-5p, hsa-miR-590-3p, hsa-miR-6074, hsa-miR-6083, hsa-miR-6131, hsa-miR-619-5p, hsa-miR-625-3p, hsa-miR-625-5p, hsa-miR-629-5p, hsa-miR-642a-5p, hsa-miR-6504-3p, hsa-miR-6506-5p, hsa-miR-6511a-5p, hsa-miR-6513-5p, hsa-miR-6516-3p, hsa-miR-660-3p, hsa-miR-664a-5p, hsa-miR-6734-3p, hsa-miR-6736-5p, hsa-miR-6744-3p, hsa-miR-6748-5p, hsa-miR-6749-3p, hsa-miR-6759-3p, hsa-miR-6759-5p,
hsa-miR-6765-3p, hsa-miR-6778-3p, hsa-miR-6779-5p, hsa-miR-6780a-5p, hsa-miR-6785-5p, hsa-miR-6788-5p, hsa-miR-6790-3p, hsa-miR-6792-3p, hsa-miR-6792-5p, hsa-miR-6793-5p, hsa-miR-6795-5p, hsa-miR-6799-5p, hsa-miR-6807-5p, hsa-miR-6808-5p, hsa-miR-6821-3p, hsa-miR-6823-5p, hsa-miR-6839-3p, hsa-miR-6843-3p, hsa-miR-6848-3p, hsa-miR-6872-3p, hsa-miR-6876-5p, hsa-miR-6878-3p, hsa-miR-6883-5p, hsa-miR-6884-5p, hsa-miR-6885-3p,
hsa-miR-6885-5p, hsa-miR-6887-5p, hsa-miR-6892-3p, hsa-miR-6893-5p, hsa-miR-7106-5p, hsa-miR-7107-5p, hsa-miR-7109-5p, hsa-miR-7112-5p, hsa-miR-7151-3p, hsa-miR-764, hsa-miR-769-3p, hsa-miR-8066, hsa-miR-887-5p, hsa-miR-92a-3p, hsa-miR-92b-3p, hsa-miR-93-5p, hsa-miR-940, hsa-miR-96-5p
